Organism: Homo sapiens
Source: Enrichr library GO Biological Process 2026
Set type: genes annotated to a Gene Ontology biological process
Resource: http://www.geneontology.org/

Genes (22):
NANOS1, GPC3, IQGAP1, SMAD4, AMOT, PKN1, AKT1, FAT2, ITGB7, CER1, CENPV, AMOTL1, ITGA4, CCN3, OCLN, MEGF8, TNS1, PKN3, PDLIM1, PKN2, SRGAP2, AMOTL2

Gene set: Ameboidal-type Cell Migration (GO:0001667)
